Set: eif3
Species: Homo sapiens
Database: Harmonizome dataset GeneRIF Biological Term Annotations
Description: A complex of several polypeptides that plays at least two important roles in protein synthesis: First, eIF3 binds to the 40S ribosome and facilitates loading of the Met-tRNA/eIF2.GTP ternary complex to form the 43S preinitiation complex. Subsequently, eIF3 apparently assists eIF4 in recruiting mRNAs to the 43S complex. The eIF3 complex contains five conserved core subunits, and may contain several additional proteins; the non-core subunits are thought to mediate association of the complex with specific sets of mRNAs. (Gene Ontology, GO_0005852)
Set type: biological term
Association: gene-biological term associations from literature-supported statements describing functions of genes
Measurement: association by literature curation

Genes (20):
CASC3, CASP3, COPS8, DISC1, EIF3A, EIF3C, EIF3E, EIF3F, EIF3G, EIF3I, EIF3K, EIF3M, EIF5, IGF2BP1, KRT18, KRT8, PAIP1, POLR2J, TIAL1, UPF1
